# cranial

Organism: Homo sapiens
Source: Harmonizome dataset GeneRIF Biological Term Annotations
Set type: biological term
Association: gene-biological term associations from literature-supported statements describing functions of genes
Measurement: association by literature curation

Genes (38):
- HOXA1 (homeobox A1)
- PMP22 (peripheral myelin protein 22)
- HIF1A (hypoxia inducible factor 1 subunit alpha)
- MSX1 (msh homeobox 1)
- GFRA1 (GDNF family receptor alpha 1)
- MSX2 (msh homeobox 2)
- MCPH1 (microcephalin 1)
- NEUROG1 (neurogenin 1)
- SMARCE1 (SWI/SNF related BAF chromatin remodeling complex subunit E1)
- MKI67 (marker of proliferation Ki-67)
- JUN (Jun proto-oncogene, AP-1 transcription factor subunit)
- ENPP2 (ectonucleotide pyrophosphatase/phosphodiesterase 2)
- GFRA2 (GDNF family receptor alpha 2)
- TBX2 (T-box transcription factor 2)
- ZEB2 (zinc finger E-box binding homeobox 2)
- FGF2 (fibroblast growth factor 2)
- SLIT2 (slit guidance ligand 2)
- STC2 (stanniocalcin 2)
- BMP2 (bone morphogenetic protein 2)
- EGR2 (early growth response 2)
- STC1 (stanniocalcin 1)
- KRAS (KRas proto-oncogene, GTPase)
- PRL (prolactin)
- TWIST1 (twist family bHLH transcription factor 1)
- FGFR2 (fibroblast growth factor receptor 2)
- SMARCB1 (SWI/SNF related BAF chromatin remodeling complex subunit B1)
- SLIT3 (slit guidance ligand 3)
- BCL3 (BCL3 transcription coactivator)
- COL25A1 (collagen type XXV alpha 1 chain)
- ADCYAP1 (adenylate cyclase activating polypeptide 1)
- AMER1 (APC membrane recruitment protein 1)
- S100B (S100 calcium binding protein B)
- IGF1 (insulin like growth factor 1)
- VIP (vasoactive intestinal peptide)
- SLIT1 (slit guidance ligand 1)
- NPR2 (natriuretic peptide receptor 2)
- PTCH1 (patched 1)
- THAP1 (THAP domain containing 1)
